Perinatal Subarachnoid Hemorrhage
Homo sapiens, DisGeNET, all sources

UMLS: C0270192
Class: Pathologic Function

Score 0.3 or more (8):
- ADORA1 (adenosine A1 receptor)
- CASP3 (caspase 3)
- EDN1 (endothelin 1)
- EDNRB (endothelin receptor type B)
- NOS2 (nitric oxide synthase 2)
- PPARG (peroxisome proliferator activated receptor gamma)
- NTN1 (netrin 1)
- UNC5B (unc-5 netrin receptor B)
